Golgi calcium ion homeostasis
Candida tropicalis MYA-3404, Gene Ontology annotations

Any process involved in the maintenance of an internal steady state of calcium ions within the Golgi apparatus of a cell or between the Golgi and its surroundings.

Identifier: GO:0032468
Synonyms: calcium ion homeostasis in Golgi; Golgi calcium ion concentration regulation; regulation of calcium ion concentration in Golgi; regulation of Golgi calcium ion concentration
Parent terms: is a intracellular calcium ion homeostasis
Aspect: biological process
Evidence codes: IEA electronic annotation

Genes annotated directly (2):
- GDT1 (putative ribosome biosynthesis protein): acts upstream of or within, IEA
- PMR1 (Ca(2+)/Mn(2+)-transporting P-type ATPase): acts upstream of or within, IEA
